Set: Short stature-auditory canal atresia-mandibular hypoplasia-skeletal anomalies syndrome ORPHA:397623
Species: Homo sapiens
Database: Enrichr library Orphanet Augmented 2021
Set type: genes associated with a disease
Resource: http://www.orphadata.org/

Genes (101):
ADAMTS19, ADRA2C, ALX4, AR, ARHGEF25, BARX1, BMP7, C19orf81, CACNA1H, CBX2, CCDC74B, CHST8, CLPSL2, DLX3, DLX5, EBF2, EBF3, EMILIN3, EN1, EN2, EYA2, FKBP10, FOXD1, FOXD3, FOXO6,
FZD7, FZD8, FZD9, GFRA1, GLI3, GNAQP1, GPC4, GPC6, GSC, HMX1, HOXC10, HOXC11, HOXC12, HOXC13, HOXC4, HOXC5, HOXC6, HOXC8, HOXC9, HOXD12, HOXD13, HOXD8, IGFBP2, INHBB, IRS4,
IRX2-DT, IRX3, IRX4, IRX5, KAZALD1, KCNK15, KIF26A, KIF7, KLRG2, LMX1B, LOXL1, MACROH2A2, MESP1, MOCS1, MSI1, MSX2, NALF2, NKAIN1, NOTCH3, NXPH4, OSR2, P2RX2, P3H4, PCDHB3, PCDHB8,
PDZRN3, PHF21B, PITX2, PRIMA1, PRPH, PRRX2, RAB6C, RADIL, RET, RIMS4, RTN4RL1, SAMD11, SIX1, SIX2, SLC39A6, SOX3, SP9, SPSB4, STC2, TBX2, TDH, TFAP2C, TMSB15A, TWIST1, VAX2,
VPS37D
